microRNA set: Cntnap1
Species: Mus musculus
Database: miEAA, miRTarBase mature

microRNAs (2):
- mmu-miR-541-5p
- mmu-miR-15a-5p
